# GRHL2 (grainyhead like transcription factor 2)

Organism: Homo sapiens
Source: ChEA3, ARCHS4 co-expression library
Content: the 300 genes whose expression follows the factor's most closely across public RNA-seq samples

Co-expressed genes (300):
CDH1, ESRP2, FOXA1, ESRP1, RAB25, CDC42BPG, NHSL3, SACK1H, KRT19, EPN3, ZNF217, CYB561, EHF, JUP, IQANK1, KRT8, PROM2, SPINT1, GATA3, SPDEF, AP1M2, EVPL, EPPK1, TRIM37, PKP3,
NCOA3, MYO5C, ERBB3, F11R, RBBP8NL, SACK1B, ST14, MLPH, CELSR1, SMARCD2, RPS6KB1, CDS1, TRPS1, PTPRF, EMP2, CSDE1, MAL2, KRT18, KRT80, NECTIN4, TFAP2C, XBP1, BCAS3, ATP2C2, SPTSSB,
CGN, SLC9A2, JPT2, SSH3, STARD10, CDC50B, LLGL2, TJP3, HID1, DSP, USP32, CTNND1, WWC1, ELMO3, CNOT12, IGSF3, PERP, TMEM64, SEMA3C, FXYD3, PSMD6, MYH14, PRLR, TMEM184A, CLDN7,
ARHGEF34P, ARHGEF5, SLC39A6, DLG5, LSR, GREB1, GSE1, GALNT3, ABCA12, KLF5, DSG2, FKBP4, BRIP1, MYO5B, EPS8L2, TMPRSS2, NET1, KIAA1217, LRATD2, CDH3, PPL, SHROOM3, ALDH3B2, ESR1, TMC4,
CMTM4, BICDL2, KCTD3, RAD23B, SH3GLB2, DDR1, HSPB1, CLDN3, CELSR2, PARD6B, CLTC, CACNG4, CANT1, CREB3L4, SPINT2, STEAP2, SCNN1A, MUC1, ZNF664, INHBB, TTC39A, TRIM29, FZD6, NKX3-1, RHOD,
ELF3, SEC16A, EPS8L1, IRF6, RBM47, BAIAP2L1, CASZ1, DSC2, PTPRK, MPP7, PATJ, CCDC6, AKT1, GFRA1, VANGL1, ZBTB42, APPBP2, ITGB6, SEMA3F, IRS1, ATP8B1, PCDH1, FAM120A, RARG, ERMP1,
ACACA, HIPK1, ARHGEF16, FLNB, KIAA1671, AGR2, SULF2, SYTL2, GIPC1, NECTIN1, TMPRSS13, CCDC85C, TSPAN15, CD24, TPD52L1, HACD2, SOWAHB, BCAM, EPHB4, ADAM15, LAMA5, PRSS8, BMP7, PAX9, TJP1,
PRR15, CD9, MAP7, B3GNT3, SLC25A24, EEF1A2, BCL9L, CTNNA1, MPZL2, PIEZO1, GRHL3, GOLGA2P7, HEATR6, CERS2, CAPN1, USP43, MYOF, SLC44A4, TEAD3, ENSA, SAPCD2, GJB3, PAWR, MYO6, EIF4G1,
PAK4, SREBF1, PLEKHA7, CWH43, PTPN3, HOXC13, DLG3, ANXA9, SDC4, CEP170B, RHPN2, LRBA, FOLH1, ADAMTS19, CDC42BPB, BLTP2, RAPGEFL1, ANXA8L1, ANXA8, ITGB4, CAMSAP3, TSPAN1, PLXNB2, TP63, DSC3,
RIPK4, PRR15L, TSPAN13, TUFT1, AR, PMEPA1, MED13, VTCN1, LURAP1L, ABHD2, CACNA1H, LYPD3, ARRDC1, CPT1A, TTC6, RAB3D, ARHGAP32, KLK2, PLEKHS1, HOMER2, CRABP2, FREM2, TBC1D9, TANC1, ARFGEF3,
RAB1B, GRHL1, DAG1, PPP1R13L, GALNT6, PTPA, AQP3, EZR, CD2AP, CBLC, PTPRU, ZNF512B, ZNF750, PCNX3, OCLN, PPP1R13B, TRIM33, SLC38A1, POF1B, N4BP3, MSX2, NHERF1, TOM1L1, ARHGEF37, GNPNAT1,
CRYBG2, PRMT6, SMIM14, CNKSR1, CLDN8, KDF1, UBR5, NUMA1, SOX13, SCRIB, ADGRF4, ST6GALNAC2, MST1R, S100P, BNIPL, RHBDF1, SCEL, SLC22A5, RHPN1, MARK2, GPR107, ITPR3, TFAP2A, VWA1, SLC45A3
